Organism: Homo sapiens
Source: Harmonizome dataset DISEASES Text-mining Gene-Disease Association Evidence Scores
Set type: disease
Association: gene-disease associations from automated text-mining of biomedical literature
Measurement: association by text-mining

Genes (161):
KCNQ1, KCNH2, SCN5A, KCNE1, KCNE2, KCNJ2, ANK2, AKAP9, COLQ, SNTA1, KCNE3, RYR2, KCNA5, CACNA1C, ALG10B, SCN4B, KCNQ3, KCNQ2, KCND3, CAV3, SCN8A, KCNE5, KCNQ5, KCNA4, SCN3A,
KCNE4, SETD6, KCND2, KCNC1, KCNA10, KCNJ5, HCN4, KCNJ12, HCN2, ALG10, KCNQ4, AKAP1, ATP2B4, RAB11B, SGK3, KCNH1, SCN4A, RNF207, AP1G2, RAB43, KCNH6, NAV1, BLVRA, CA5B, SCN1B,
KCNH7, KCNA2, KCNB2, GINS3, NEDD4L, PTPRB, KCTD1, TPTE, CALM3, SCN3B, NFASC, KCNJ4, SGK1, KCNA1, GPD1L, MINK1, CALM2, CALM1, KCNA6, ERG, ANK3, STX12, KCNG2, ENPEP, UPF1,
CANX, PTPRZ1, KCNJ15, ZNF385B, CACNB3, DNAJA2, CASQ2, H1-1, HS3ST1, DPP6, ADRB1, KCNG1, FHL2, CSMD2, TMEM43, HSPBP1, KCNIP2, TRPM4, IRX5, CACNA1S, NOTCH1, SLC18A1, KCNB1, GPD1, ARHGAP6,
DNAJA1, NEBL, KCNK1, HRH1, CAV1, DNAH8, KCNAB1, MYH6, FKBP8, SCN2B, BLOC1S6, WNK3, KCNJ6, MYH7, KCNJ8, IRX6, RFC2, IRX1, ATF6, BAG2, YWHAE, SLN, NEXN, ACYP2, ATP1B1,
LINC00207, GYG1, IRX3, CLCN1, TPM1, NDRG4, MGAM, H1-2, KCNJ11, SLC8A1, CNOT1, BEST2, ACTN2, CACNB2, RAB5A, ABCC9, HSPA4, HSP90AA1, GLE1, SLC1A7, TPM4, RREB1, CALR, ADRA2C, MYBPC3,
KCNK6, TLK2, DNM2, CELSR3, HTR3A, SLCO2B1, CAVIN1, ADCY9, RIPK4, KCNJ10, TYRO3

Gene set: long qt syndrome
An autosomal genetic disease that is characterized by delayed repolarization of the heart following a heartbeat increases the risk of episodes of torsade de pointes (TDP, a form of irregular heartbeat that originates from the ventricles). (Human Disease Ontology, DOID_2843)
